Organism: Caenorhabditis elegans
Source: WormEnrichr library GO Biological Process GeneRIF
Set type: genes linked to the term through PubMed papers that mention both

Genes (28):
ire-1, ksr-1, wdr-23, pmk-1, ndk-1, ddb-1, hsp-60, end-1, daf-18, pek-1, skn-1, xbp-1, ssup-72, daf-16, vig-1, rpm-1, atf-7, let-7, lin-45, fsn-1, dlk-1, cul-4, trx-1, kgb-1, pmk-3,
octr-1, gar-3, plp-1

Set: regulation of MAP kinase activity (GO:0043405)
